GO term: ergot alkaloid biosynthetic process
Species: Aspergillus nidulans FGSC A4
Database: Gene Ontology annotations
Description: The chemical reactions and pathways resulting in the formation of an ergot alkaloid.
Identifier: GO:0035837
Synonyms: ergot alkaloid anabolism; ergot alkaloid biosynthesis; ergot alkaloid formation; ergot alkaloid synthesis
Parent terms: is a terpenoid indole alkaloid biosynthetic process
Child terms with annotated genes: fumigaclavine C biosynthetic process (1)
Aspect: biological process
Evidence codes: IMP mutant phenotype

Genes annotated directly (1):
- easC: acts upstream of or within, IMP PMID:21409592
